# Elective mutism

Organism: Homo sapiens
Source: Enrichr library Rare Diseases AutoRIF ARCHS4 Predictions
Set type: genes associated with a disease
Resource: https://amp.pharm.mssm.edu/geneshot/

Genes (200):
ABCA2, ABR, ACAP3, ADAM11, ADGRB2, ADORA1, AGAP2, AGAP3, AGPAT3, AK5, APLP1, ARF3, ARHGEF11, ARHGEF25, ARL8A, ASPNAT, ATN1, ATP1A3, ATP2B2, ATXN7L3, B3GAT1, BCL2L2, BRSK1, BSN, CA11,
CABP1, CADM3, CALM3, CAMK2A, CAMK2B, CAMKK2, CAMTA2, CASKIN1, CD81, CDC42BPB, CDK18, CEND1, CHMP4B, CHN1, CHRM1, CLCN7, CLIP2, CLPTM1, CLSTN3, CNP, CNTNAP1, CPLX1, CPLX2, CTIF, DAAM2,
DCTN1, DGKZ, DIRAS1, DLG4, DNAJB2, DNAJC5, DNAJC6, DNM1, EPB41L1, FAIM2, FAM163B, FAM168A, FBXL16, FBXO41, FGF1, GABBR1, GABRD, GAS7, GDI1, GIT1, GNAO1, GNB1, GPRC5B, GRIN1, GRINA,
HCN2, HPCA, HPCAL4, IDS, IGSF8, ITPK1, KCNA2, KCNC1, KCNC3, KCNH3, KCNIP3, KCNJ10, KCNJ4, KCNJ9, KCNS1, KCNT1, KIAA0513, KIF1A, KIF5A, KLC2, KNDC1, LAMP1, LGI3, LMTK1, LMTK3,
LYNX1, MAP1A, MAP3K10, MAP4, MAPK8IP1, MAPK8IP2, MAPK8IP3, MAPRE3, MBP, MEGF8, MINK1, MPRIP, MTSS2, MTURN, NACC2, NCDN, NCS1, NDRG2, NDRG4, NGEF, NPTXR, NRGN, NRXN2, NUCB1, PACSIN1,
PAQR6, PCDHGC5, PDZD4, PHF24, PHYHIP, PI4KA, PIP5K1C, PKD1, PLEKHB1, PLEKHM2, PNMA8B, PPFIA3, PPP2R2C, PPP3R1, PRKAR1B, PRNP, PSD, PTGDS, RAB6B, RALGDS, RAP1GAP, RAPGEF4, RASGRF1, RIMS3, RP5-1187M17.10,
RPH3A, SBF1, SCAF1, SCAMP5, SCN1B, SEPTIN4, SEPTIN5, SIRPA, SLC12A5, SLC17A7, SLC1A2, SLC22A17, SLC25A23, SLC6A17, SLC6A7, SLC8A2, SNAP25, SNCB, SNPH, SORT1, SPRYD3, SPTAN1, SPTBN4, STX1B, STXBP1,
SV2B, SYN1, SYN2, SYNGR1, SYP, TAOK2, TEF, THRA, TMEM151B, TMEM235, TMEM63B, TOLLIP, TOM1L2, TP53INP2, TPCN1, TPPP, TUBB4A, UNC5A, USF2, VAMP2, VSNL1, WBP2, YWHAG, YWHAH, ZC3H7B
